Organism: Homo sapiens
Source: Rat Genome Database disease ontology annotations
Evidence codes: IAGP association of genotype and phenotype

Genes annotated directly (2):
- H3-3A (H3.3 histone A): IAGP from ClinVar PMID:22286061
- BRAF (B-Raf proto-oncogene, serine/threonine kinase): IAGP from ClinVar PMID:12068308; IAGP from ClinVar PMID:20156809

Disease: ganglioglioma
A cell type benign neoplasm that has material basis in glial-type cells.
Identifier: DOID:5078
Synonyms: adult ganglioglioma; Benign Ganglioglioma; benign gangliogliomas; childhood ganglioglioma; CNS ganglioglioma; gangliogliomas
Parent terms: is a low grade glioma
